UTP14A
Homo sapiens, miEAA, NPInter mature

microRNAs (3):
- hsa-miR-204-3p
- hsa-miR-221-3p
- hsa-miR-27b-3p
